# kinesin complex

Organism: Dictyostelium discoideum
Source: Gene Ontology annotations
Aspect: cellular component
Evidence codes: IBA biological aspect of ancestor

Any complex that includes a dimer of molecules from the kinesin superfamily, a group of related proteins that contain an extended region of predicted alpha-helical coiled coil in the main chain that likely produces dimerization. The native complexes of several kinesin family members have also been shown to contain additional peptides, often designated light chains as all of the noncatalytic subunits that are currently known are smaller than the chain that contains the motor unit. Kinesin complexes generally possess a force-generating enzymatic activity, or motor, which converts the free energy of the gamma phosphate bond of ATP into mechanical work.

Genes annotated directly: part of, IBA (10):
kif1 kif10 kif11 kif12 kif2 kif3 kif7 kif8 kif9 nudE

Identifier: GO:0005871
Parent terms: is a microtubule associated complex
